Organism: Homo sapiens
Source: Harmonizome
Protein domains predicted for gene products based on sequence similarity to known domain signatures

IL10, IL19, IL20, IL22, IL24, IL26 (Interleukin-10, conserved site)
NSF, PEX1, VCP (CDC48 domain 2-like)
FCHO1, FCHO2, SGIP1 (Muniscin C-terminal)
ANXA6 (Annexin, type VI)
ITGB1 (Integrin beta-1 subunit)
MMP7 (Matrilysin)
BBS9 (PTHB1, C-terminal domain)
AGL (Eukaryotic glycogen debranching enzyme, N-terminal domain)
RPS15 (Ribosomal protein S19A/S15e)
CWF19L1, CWF19L2 (Cwf19-like protein, C-terminal domain-2)
CADM4 (Cell adhesion molecule 4)
TGFB1 (Transforming growth factor, beta 1)
GABRP (Gamma-aminobutyric-acid A receptor pi subunit)
HEMK1 (Protein-(glutamine-N5) methyltransferase, release factor-specific)
ACTR8 (Actin-related protein 8/Plant actin-related protein 9)
GAR1, NAF1 (H/ACA ribonucleoprotein complex, subunit Gar1/Naf1)
PRPF8 (Pre-mRNA-processing-splicing factor 8)
PYGB, PYGL, PYGM (Glycogen/starch/alpha-glucan phosphorylase)
DCTN5, DCTN6, EIF2B5, FPGT (Trimeric LpxA-like)
XPNPEP1, XPNPEP2 (Creatinase, N-terminal)
GUSB, LOC100653061, MANBA (Glycoside hydrolase, family 2/20, immunoglobulin-like beta-sandwich domain)
KANSL1, KANSL1L, MSL1 (PEHE domain)
CD74 (MHC class II-associated invariant chain)
RBFA (Ribosome-binding factor A, conserved site)
RPL35 (Ribosomal protein L29, conserved site)
AKT1S1 (AKT1 substrate 1 protein)
EYA1, EYA2, EYA3, EYA4 (Eyes absent family)
RTP5 (CXXC-type zinc finger protein 11)
ALPI, ALPL, ALPP, ALPG (Alkaline phosphatase, active site)
CRCP, POLR2D (RNA polymerase II, Rpb4)

Collection: InterPro Predicted Protein Domain Annotations
